Organism: Homo sapiens
Source: GenCC gene-disease validity submissions

Genes (1):
- ITGA2 (integrin subunit alpha 2): limited (autosomal dominant, Ambry Genetics); strong (autosomal dominant, Labcorp Genetics (formerly Invitae)) PMID:19500323 PMID:20883258

Disease: platelet-type bleeding disorder 9
Identifier: MONDO:0013622
